# SNW1 (SNW domain containing 1)

Organism: Homo sapiens
Source: TFLink, small-scale evidence

Targets (4):
- VDR (vitamin D receptor): inferred by curator [TRRUST]; PMID 15225769, 29087512
- HES1 (hes family bHLH transcription factor 1): inferred by curator [TRRUST]; PMID 29087512, 15546612
- GATD3 (glutamine amidotransferase class 1 domain containing 3): inferred by curator [TRRUST]; PMID 29087512, 15546612
- RARB (retinoic acid receptor beta): inferred by curator [TRRUST]; PMID 19934264, 29087512
